# microtubule cytoskeleton organization involved in mitosis (GO:1902850)

Organism: Drosophila melanogaster
Source: FlyEnrichr library GO Biological Process GeneRIF Predicted zscore
Set type: genes predicted for the term from their co-expression with genes already linked to it

Genes (15):
- Akap200 (A kinase anchor protein 200)
- ball (ballchen)
- BubR1 (Bub1-related kinase)
- emb (embargoed)
- Gen (XPG-like endonuclease)
- hyx (hyrax)
- Incenp (Inner centromere protein)
- Iswi (Imitation SWI)
- Klp61F (Kinesin-like protein at 61F)
- Klp67A (Kinesin-like protein at 67A)
- pav (pavarotti)
- Pbp49 (PSEA-binding protein 49kD)
- polo (polo)
- Prp19 (Pre-RNA processing factor 19)
- sti (sticky)
